GOCC_PHOTORECEPTOR_OUTER_SEGMENT
Homo sapiens, MSigDB 2026.2.Hs, GO cellular component

photoreceptor outer segment

Exact source: GO:0001750

Members (105):
OPN1MW3 SPATA7 PDE6C PCARE PRPH2 NAPEPLD SHANK2 MAK PDE6H GUCA1A IQCB1 ANK3 GNB1 SLC24A1 INHA ATP1A4 PHLPP2 SAG STX3 OPN1LW GNB5 CFAP410 RGS9BP ROM1 MERTK
IFT140 SLC24A4 OPN5 IFT20 RGS9 IMPG1 CDHR1 MYRIP GNAT3 OPN3 CACNA1F GNAT1 RD3 DHRS3 OPN4 WDR19 OCRL EYS SLC24A2 GNGT1 VCAN OPN1MW PDE6A RAB27A LYAR
CERKL NXNL1 CNGB3 CEP250 PRCD GNAT2 RCVRN GUCY2F GUCA1B MAP1A RP1L1 SPTBN5 GRK1 MAGI2 GNA11 GRK7 RP1 CNGB1 CIB2 PCDHB13 BBS4 GNAQ ABCA4 PTGS1 KIFAP3
PDE6G PIP4K2A MYO3B CNGA1 MYO7A SAXO6 OPN1MW2 CRB1 HNF1A RPGR PDE6D PDE6B PEX6 PPEF2 MAP1B PCDH15 GUCA1ANB-GUCA1A PDC CCDC66 ARR3 PROM1 GUCY2D OPN1SW CNGA3 BSG
USH1C GRK4 GUCA1C RHO TULP1
